Organism: Homo sapiens
Source: miEAA, miRTarBase mature

microRNAs (8):
- hsa-miR-124-3p
- hsa-miR-3622a-5p
- hsa-miR-4423-3p
- hsa-miR-4463
- hsa-miR-4528
- hsa-miR-5197-3p
- hsa-miR-5582-5p
- hsa-miR-6806-5p

microRNA set: FAM206A
